Gene set: PMC4942934-13075 2016 1050 MOESM1 ESM.xlsx-552 Common Up Genes list-Data Supplement S1-1
Species: Homo sapiens
Database: Enrichr library Rummagene signatures
Study: PMC4942934
Set type: gene sets mined from supplementary tables of open-access papers
Resource: https://rummagene.com/

Labelled up (568):
ANG, DRAM1, STK17B, ACOT9, ACVRL1, EIF1B, GPER1, DIPK1B, CFP, YWHAH, H2AC19, PCOLCE2, PI4K2B, GSN, MAOA, FAM89A, TAGAP, SLC36A1, TMEM45A, GCA, ALOX5, CTSG, TUBB2A, H4C5, PSG9,
TNS3, ITFG1, GPR160, SIGLEC10, H4C8, DTL, CLEC4D, CAMK1G, H1-0, GPR84, HPSE, FES, OLR1, DMXL1, HEMGN, GINS2, CHEK1, ECHDC3, ANXA3, CSTA, RBBP4, TFE3, CDA, PTPRO, KLHL2,
ICA1, CDKN3, MTMR3, IDH1, RNASE4, PSG6, LRP3, TIMD4, RNASE3, ROCK1, CENPM, SLC30A1, HMGB1, LXN, GNG10, WSB2, IFI35, AMY2B, AHSP, DICER1, MCTS1, POLQ, IFNGR2, SIGLEC11, FCN1,
ENTPD1, IFI27L2, COPS2, ANKRD33, PRDX4, PLSCR1, TIMP2, NTSR1, PDIA5, ATL3, SAP30, AMY2A, PDHX, CAT, TYMS, SORT1, NCF4, MGST2, GLB1, SEC24A, ACP3, BNIP3L, H4C13, HTATIP2, AMY1B,
SLC22A4, TMEM167A, SP110, OAS3, SLC38A10, BEX1, JDP2, CCR1, OIP5, TLR4, UBE2C, CD19, TACC3, ST6GALNAC4, FABP5, HHEX, DOK3, OPLAH, CLIC4, DYSF, GNG7, RASGRP3, BUB1, CYP4F3, SCPEP1,
IFI44L, MAFB, NIBAN2, H4C1, CKS2, B4GALT5, IRF4, RBBP8, CCNA2, DESI1, HESX1, KBTBD11, IGF2BP3, TALDO1, ZBTB32, DHDDS, CDC20, SNX8, BCL3, ASGR2, H4C9, DHRS9, PIM3, TCEAL9, HSPA1A,
QPCT, RIN2, EHD4, MRPL15, HNRNPLL, QSOX1, PTTG2, SCO2, ARHGAP18, PSG7, ID1, PARP14, MMP9, SERPINB1, FEN1, HMGA1, PARM1, CAV1, H4C11, BMP2K, TBC1D2, PRC1, LACTB, TFDP1, PLEKHF2,
IFIT1B, RPL29, H4C6, TANK, CAMP, MOXD1, TLR7, HPR, MTDH, STRADB, CKAP4, HNRNPC, HERPUD2, KPNA2, ECT2, YOD1, C2, ADORA3, LMO2, GYPA, BPI, COX7B, AGPAT2, RETN, OAS2,
H4C14, SLFN11, CTSD, PSG8, E2F2, TACSTD2, SLC71A1, GBP3, NHLRC2, KIF11, CSF2RA, RNASE1, ADAMTS2, OLFML2A, PIK3AP1, CCR2, BLVRA, CD24, SEC23B, LAMP3, REC8, FXYD6, H4C16, FUT4, ELANE,
TNFAIP6, TXNDC5, PYGL, CD14, RENBP, ATP6V1A, CYFIP1, GBP1, ETNK1, NMI, ELL2, CD38, CA1, UAP1L1, MYL6B, HLX, TDRD9, AURKB, DERA, CNIH4, NACC2, H4C12, MERTK, CLEC12A, LY6E,
IFIT1, ACSL1, FCGR1A, G3BP1, SPCS3, AMPH, HERC6, IFI44, MACROH2A1, FH, UQCRHL, SLC2A5, TXN, GYPB, ATG7, S100A11, NPL, HMMR, TLR8, PTTG3P, FCRL3, CEACAM21, PTTG1, SQOR, TRIM25,
CYB5R4, FAH, GMNN, ADAM15, TXNL1, RELB, LAMP2, SLC44A1, GABARAPL2, CREB5, GBP2, CDK1, FHL2, CCNB2, GNA15, UHRF1, ASF1B, ITGAM, H4C15, TSNAX, SIGLEC5, TYMP, ABCA13, MPO, PARP9,
FSCN1, TCN2, HCK, TSPO, ORM2, HJURP, SGPP2, MYOF, LAP3, EAF2, PLPP5, H2AC18, ST3GAL6, HP, FCGR2A, GNB4, CEACAM5, H2BC13, SIGLEC14, NCAPG, SDHD, PSG4, MS4A4A, PAQR4, FBN2,
TENT5A, FXYD6P3, H4C3, WASHC4, IFIT3, PIP4P2, CEBPE, GADD45A, ORM1, RBM47, PADI4, CRACR2B, PSG1, STAP1, STAG3, NQO2, H4C4, DSE, JUP, KLHL14, CHMP5, IRAK3, LGALS3, SAMSN1, PSG3,
RSAD2, FCGR1BP, SERPINB10, IL1RN, CREG1, ADAP2, TNFRSF13C, MCM4, CAPG, PLXDC2, CDT1, F5, SLC35A5, CENPN, HK2, NEXN, TAF9, HBB, PIWIL4, IFITM3, S100A6, C5AR1, ABCA1, PAPSS1, USP6NL,
TMEM144, EGR1, TSPAN13, GYPE, SLPI, TFDP3, LHFPL2, LYPLA1, PDLIM7, CMPK2, UQCRH, VSIG4, PPARG, LRG1, ANXA4, GRINA, TRIP6, CA4, CDCA7, SWAP70, SLC16A3, PLD3, CHI3L1, HSPA4, CEP55,
UQCRFS1P1, CD163, SIRPA, ADM, OAS1, OASL, TLR1, CAPZA1, TPST1, EIF2AK2, MOSPD2, HNRNPCL4, SLC26A8, TK1, BLVRB, CCL2, HAL, HIF1A, TRIB1, H4C2, FAR2, CLEC7A, CEBPA, IRF7, IFIH1,
CPNE8, SIGLECL1, EZH2, TPX2, ARHGAP24, CES1P1, WFDC1, SUMO1, AMY1A, EPSTI1, NME1, CEACAM7, CD68, BTG3, NUSAP1, RGS1, OTOF, ASPM, MX2, SIGLEC1, MYB, C3AR1, CIAO2A, BIRC5, ARL4A,
SLFN13, STAT1, PGLYRP1, RNASE6, HBD, IL1R2, MSRB1, ZDHHC12, SIGLEC24P, CHPT1, VPREB3, LGALS3BP, STX7, MOB1A, UBTD1, YBX3, AMY1C, TRIM7, PCNA, CITED4, USP18, FCRL5, CDC45, LGALS8, BEX2,
UQCRFS1, H2BC5, DDX60, EMILIN2, BST1, S100A8, NAGK, NFIL3, UBA3, NOTCH2, LAPTM4B, GADD45B, SAR1B, BAMBI, SAMD9L, RPS7, MAD2L1, ATP6V0A1, GAPDH, HEBP2, TNFSF13B, DCLRE1A, CD164, PTMA, EPHB2,
F11R, PRTN3, OSBP2, CES1, RNASE2, HMGB2, SUB1, CTNNAL1, C1QC, BTLA, HNRNPCL2, TFAM, AKIRIN2, IMPA2, SERPINB2, MS4A4E, ADIPOR1, IFI27L1, SIGLEC16, CEACAM6, EDEM3, TFF3, KYNU, CEACAM1, POU2AF1,
GRN, ISG15, DLGAP5, PLK4, MELK, VNN1, MED25, IFITM2, MX1, C1QB, FCN2, TOP2A, LTBR, NAIP, ZYX, CDCA5, MGST1, H1-2, IFI27, SMARCD3, EVI2B, ERO1A, SPATS2L, OR2B2, MMP8,
ARG1, DCAF13, TRIP13, SLC22A15, OLFM4, COCH, UQCRB, LTF, MS4A1, FBXO6, FABP5P3, COL17A1, LCN2, NCF2, HNRNPCL1, PCLAF, CD79B, USP41P
